Gene set: 2q23.1 microdeletion syndrome ORPHA:228402
Species: Homo sapiens
Database: Enrichr library Orphanet Augmented 2021
Set type: genes associated with a disease
Resource: http://www.orphadata.org/

Genes (101):
AAK1, ADAM32, ADAMTSL3, AGO3, AL023806, ALG11, ANKRD12, ANKRD36, ANKRD36B, ANKRD36C, AP000769, ASB3, ASH1L, ASTN2, ATAD2B, ATP9B, BAZ2B, BCLAF3, BLOC1S6, BLTP1, BRD10, BRWD1, CARF, CCDC122, CCDC144A,
CCDC144BP, CCDC30, CDKL5, CFAP69, CHD9, DDHD1, EYS, FAM228B, FBXL20, FBXO15, FSIP2, FTO, GPATCH2L, HELZ, HERC1, HMBOX1, HNRNPA1P54, HOOK3, HTN1, INO80D, INTU, KANSL1L, KCNJ6, KIAA1328, KMT2C,
KMT2E, KPNA5, LRCH3, MBD5, MCF2L2, MIPOL1, MYO9A, N4BP2L2, NOPCHAP1, NPAP1, ODF2L, OLA1P3, ORC4, PCDHA4, PHC3, POU5F2, RC3H1, REV3L, RPAP2, RUFY2, SCAPER, SENP7, SHPRH, SMAD2, SMG1P1,
TBC1D32, TBCK, TIGD1, TNRC6B, USF3, VPS13B, VPS13C, WDPCP, ZBTB37, ZC3H6, ZDHHC15, ZNF26, ZNF280D, ZNF292, ZNF333, ZNF382, ZNF383, ZNF429, ZNF471, ZNF483, ZNF493, ZNF506, ZNF611, ZNF891, ZNF91,
ZSCAN30
